Organism: Macaca mulatta
Source: Gene Ontology annotations
Aspect: biological process
Evidence codes: IEA electronic annotation

Genes annotated directly (2):
- CEP72 (centrosomal protein 72): involved in, IEA
- MZT1 (mitotic spindle organizing protein 1): involved in, IEA

GO term: gamma-tubulin complex localization
Any process in which a gamma-tubulin complex is transported to, or maintained in, a specific location.
Identifier: GO:0033566
Synonyms: establishment and maintenance of gamma-tubulin complex localization; gamma-tubulin complex localisation
Parent terms: is a protein-containing complex localization
